silicosis
Rattus norvegicus, Alliance of Genome Resources disease annotations

A pneumoconiosis that is an inflammation and scarring of the upper lobes of the lungs causing nodular lesions resulting from inhalation of silica, quartz or slate particles.

Identifier: DOID:10325
Synonyms: pneumoconiosis due to silicates; silica pneumoconiosis; silicoses; silicotic fibrosis of lung
Parent terms: is a pneumoconiosis
Evidence codes: IDA direct assay; IEA electronic annotation; IEP expression pattern; IMP mutant phenotype

Associated genes (25):
- Arg1 (arginase 1): marker, IEP PMID:17365572
- Arpc2 (actin related protein 2/3 complex, subunit 2): marker, IEP PMID:18685790
- C3 (complement C3): implicated via orthology, IEA based on C3 (Hsa)
- Ccl7 (C-C motif chemokine ligand 7): marker, IEP PMID:21830856
- Cd36 (CD36 molecule): implicated, IMP PMID:24053919
- Chia (chitinase, acidic): marker, IEP PMID:18685790
- Chit1 (chitinase 1): implicated via orthology, IEA based on CHIT1 (Hsa)
- Csf2 (colony stimulating factor 2): marker, IEP PMID:21505002
- Ctla4 (cytotoxic T-lymphocyte-associated protein 4): marker via orthology, IEA based on CTLA4 (Hsa)
- Egr1 (early growth response 1): marker, IEP PMID:15033019
- Eln (elastin): marker, IEP PMID:7573374
- Hmox1 (heme oxygenase 1): marker via orthology, IEA based on HMOX1 (Hsa)
- Hnrnpa3 (heterogeneous nuclear ribonucleoprotein A3): marker, IEP PMID:19534998
- Ift88 (intraflagellar transport 88): marker, IEP PMID:32042332
- Il17f (interleukin 17F): implicated via orthology, IEA based on IL17F (Hsa)
- Il1rn (interleukin 1 receptor antagonist): implicated via orthology, IEA based on IL1RN (Hsa) | implicated, IDA PMID:23842733
- Kif3a (kinesin family member 3a): marker via orthology, IEA based on KIF3A (Hsa) | marker, IEP PMID:32042332
- Marco (macrophage receptor with collagenous structure): implicated, IMP PMID:30391304
- Mmp13 (matrix metallopeptidase 13): marker, IEP PMID:9614183
- Prkcb (protein kinase C, beta): implicated, IDA PMID:14680365
- RT1-B (RT1 class II, locus B): implicated via orthology, IEA based on HLA-DQB1 (Hsa)
- RT1-Bb (RT1 class II, locus Bb): implicated via orthology, IEA based on HLA-DQB1 (Hsa)
- Rtel1 (regulator of telomere elongation helicase 1): marker, IEP PMID:29230030
- Tert (telomerase reverse transcriptase): marker, IEP PMID:29230030
- Tnf (tumor necrosis factor): implicated via orthology, IEA based on TNF (Hsa) | marker, IEP PMID:25199287
